# Dendritic cell, Spleen, Colorectal Cancer

Organism: Homo sapiens
Source: CellMarker 2.0
Tissue: Spleen
Condition: Colorectal Cancer

Marker genes (4):
- CD209 (CD209 molecule): experiment (PMID 31610266)
- CD83 (CD83 molecule): experiment (PMID 31610266)
- HLA-DRA (major histocompatibility complex, class II, DR alpha): experiment (PMID 31610266)
- ITGAX (integrin subunit alpha X): experiment (PMID 31610266)

Cell Ontology: CL:0000451
Papers: Single-cell transcriptome analysis reveals tumor immune microenvironment heterogenicity and granulocytes enrichment in colorectal cancer liver metastases. Cancer letters 2019 (PMID 31610266)
